Gene set: Cogwheel Rigidity
Species: Homo sapiens
Database: Harmonizome dataset DisGeNET Gene-Phenotype Associations
Link: https://www.disgenet.org/browser/0/1/0/C0151564
Set type: phenotype
Association: gene-phenotype associations curated from genetic association studies
Measurement: genetic association by data aggregation from genome-wide association and other genetic association studies

Genes (24):
GCH1, NPY, RRM2B, TK2, DAB1, TWNK, CP, RAB39B, MME, KCNA4, POLG2, PDE8B, CYP2D6, GBA1, TMEM240, ATP6AP2, POLG, SLC25A4, KCND3, MT-ATP6, NUP62, NTS, ADAR, PRKN
